GO term: head segmentation
Species: Drosophila melanogaster
Database: Gene Ontology annotations
Description: Partitioning the insect head anlage into a fixed number of segmental units. The number of segments composing the insect head has long been a subject of debate, but it is generally agreed that there are 6 or 7 segments. From anterior to posterior the head segments are the procephalic segments (labral, (ocular), antennal and intercalary) and the gnathal segments (mandibular, maxillary and labial).
Identifier: GO:0035287
Parent terms: is a pattern specification process; part of blastoderm segmentation; part of head development
Child terms with annotated genes: specification of segmental identity, head (11); anterior head segmentation (8); posterior head segmentation (13)
Aspect: biological process
Evidence codes: IMP mutant phenotype

Genes annotated directly (1):
- kn (knot): involved in, IMP PMID:10477305

Further genes annotated to more specific terms (20):
tio, en, Dfd, hh, jing, gcm, Antp, apt, oc, hth, gt, btd, ems, tsh, hry, croc, slp1, pb, hb, eve
